NFKBIA (Homo sapiens): relations recorded in MSigDB transcription factor motif sets

NFKBIA has its expression controlled by CEBPA; CEBPB; DDIT3; EBF2; ESR1; HMGA1; ITGAL; KAT2B; MAZ; NF1; NR1H3; PAX2; PAX4; POU2F1; REL; RELA [PMID 16200195]; RXRB; SP1; STAT5B; STAT6.